Gene list: Hyperlipidemia due to hepatic triacylglycerol lipase deficiency ORPHA:140905
Species: Homo sapiens
Database: Enrichr library Orphanet Augmented 2021
Set type: genes associated with a disease
Resource: http://www.orphadata.org/

Genes (101):
APCS, ADH4, SULT2A1, APOA2, ANKS4B, C8A, G6PC1, HP, C8B, MIA2, HGD, TAT, CA5A, UGT2B27P, APOF, FGB, ITIH3, UPB1, AFM, RDH16, VNN1, CPN1, SLC17A2, SLC22A9, SERPINC1,
AKR1C4, ITIH2, CFHR5, ALB, F13B, SLC10A1, ITIH1, AGXT2, CCL16, SLC2A2, ABCC6, CFHR2, KNG1, C4BPB, AKR1D1, KLB, ORM1, ANGPTL3, ALDH8A1, NUGGC, ASGR1, APOC1P1, SLC13A5, MOGAT3, CPN2,
HSD17B13, PRODH2, MBL2, SMLR1, HRG, CYP4A11, N4BP2L1, UGT2B10, F2, PLG, FGA, SERPIND1, CYP1A2, ABCG5, CYP4F3, APOH, A1BG, SLC22A7, C3P1, ARG1, CLEC1B, SERPINA10, SLC17A1, APOC3, ASGR2,
CCDC198, SERPINA7, ORM2, UGT1A1, A1CF, AGXT, UGT2B4, APOA5, HAO1, C4BPA, SERPINA4, LECT2, SLC17A3, BHMT, F9, GC, CYP8B1, GCKR, HAMP, ACSM2A, FMO5, ACSM2B, F11, LIPC, AKR1C8,
NAT8
